Organism: Homo sapiens
Source: Enrichr library DisGeNET
Set type: genes associated with a disease
Resource: https://www.disgenet.org

Genes (29):
TUBA8, TWIST1, PAX6, ALDH1A3, SIX6, RNF113A, FKTN, MAP2K2, HESX1, POMT2, ATOH7, CRPPA, SALL4, OTX2, LARGE1, WT1, PPP1CB, B3GALNT2, ELP4, MBTPS2, FKRP, POMT1, GLI2, SOX2, POMC,
PTF1A, HERC2, SLC25A1, ANKRD11

Gene list: Hypoplasia of the optic nerve
